Organism: Homo sapiens
Source: Probes & Drugs

Targets (6):
- CHRM3 (cholinergic receptor muscarinic 3): agonist; cellular pActivity 6.26
- GPM2: biochemical pActivity 9.94
- CHRM4 (cholinergic receptor muscarinic 4): agonist
- CHRM2 (cholinergic receptor muscarinic 2): agonist; biochemical pActivity 9.8; cellular pActivity 8.31
- CHRM1 (cholinergic receptor muscarinic 1): agonist; cellular pActivity 7.57
- CHRM5 (cholinergic receptor muscarinic 5): agonist

Compound: iperoxo
